Disease: Cerebroretinal Microangiopathy with Calcifications and Cysts 3
Species: Rattus norvegicus
Database: Rat Genome Database disease ontology annotations
Description: An autosomal recessive disorder characterized by intrauterine growth retardation, retinal exudates, intracranial calcifications, and leukoencephalopathy. Caused by homozygous mutation in the POT1 gene on chromosome 7q31.
Identifier: DOID:9000987
Synonyms: CRMCC3
Parent terms: is a Cerebroretinal Microangiopathy with Calcifications and Cysts
Evidence codes: ISO sequence orthology

Genes annotated directly (1):
- Pot1 (protection of telomeres 1): ISO from OMIM; ISO from ClinVar PMID:17576681
